Organism: Rattus norvegicus
Source: Gene Ontology annotations
Aspect: molecular function
Evidence codes: ISO sequence orthology

Genes annotated directly (1):
- Slc7a11 (solute carrier family 7 member 11): enables, ISO

GO term: L-kynurenine transmembrane transporter activity
Enables the transfer of L-kynurenine from one side of a membrane to the other.
Identifier: GO:0140926
Parent terms: is a L-amino acid transmembrane transporter activity
